Cell type: Macrophage, Lung, Breast Cancer
Species: Mus musculus
Database: CellMarker 2.0
Cell Ontology: CL:0000235
Papers: Mechanical ventilation promotes lung metastasis in experimental 4T1 breast cancer lung-metastasized models. Cancer management and research 2018 (PMID 29593433)
Tissue: Lung
Condition: Breast Cancer

Marker genes (1):
- Cd68 (CD68 antigen): experiment (PMID 29593433)
